Compounds and their targets, Probes & Drugs
Organism: Homo sapiens

PD232884: MAPT (biochemical pActivity 5.12); LMNA (biochemical pActivity 7.45)
PD227819: MAPT (biochemical pActivity 5.12); TP53 (biochemical pActivity 5.9)
WAY-240663: MAPT (biochemical pActivity 5.15)
PD226594: MAPT (biochemical pActivity 5.15)
PD226827: MAPT (biochemical pActivity 5.15)
PD226849: MAPT (biochemical pActivity 5.15)
PD230609: MAPT (biochemical pActivity 5.15)
PD230705: MAPT (biochemical pActivity 5.15)
PD230884: MAPT (biochemical pActivity 5.15)
PD232280: MAPT (biochemical pActivity 5.15)
PD233438: MAPT (biochemical pActivity 5.15)
methyl 4-(3-phenoxypropanamido)benzoate: MAPT (biochemical pActivity 5.15); KDM4E (biochemical pActivity 4.4)
PD230021: MAPT (biochemical pActivity 5.15); POLB (biochemical pActivity 4.85); LMNA (biochemical pActivity 7.7)
PD226466: MAPT (biochemical pActivity 5.15); TP53 (biochemical pActivity 4.5); LMNA (biochemical pActivity 4.45)
PD227833: MAPT (biochemical pActivity 5.15); TP53 (biochemical pActivity 4.8)
WAY-311446: MAPT (biochemical pActivity 5.18)
PD225917: MAPT (biochemical pActivity 5.18)
PD225923: MAPT (biochemical pActivity 5.18)
ML103: MAPT (biochemical pActivity 5.18); APP (biochemical pActivity 4.45); ADORA1 (cellular pActivity 5.01)
PD228743: MAPT (biochemical pActivity 5.18); KMT2A (biochemical pActivity 4.95); MEN1 (biochemical pActivity 4.95)
MMV007396: MAPT (biochemical pActivity 5.2)
PD226678: MAPT (biochemical pActivity 5.2)
PD230463: MAPT (biochemical pActivity 5.2)
PD231165: MAPT (biochemical pActivity 5.2)
SULISOBENZONE: MAPT (biochemical pActivity 5.2); ALDH1A1 (biochemical pActivity 4.9); LMNA (biochemical pActivity 7.65)
PD229097: MAPT (biochemical pActivity 5.2); FTL (biochemical pActivity 6.1); LMNA (biochemical pActivity 4.45)
PD227066: MAPT (biochemical pActivity 5.2); IMPA1 (biochemical pActivity 5.35)
PD232464: MAPT (biochemical pActivity 5.2); KDM4E (biochemical pActivity 4.4); LMNA (biochemical pActivity 7.5)
PD232562: MAPT (biochemical pActivity 5.2); TGR (biochemical pActivity 4.4)
PD234035: MAPT (biochemical pActivity 5.2); TP53 (biochemical pActivity 4.7); POLB (biochemical pActivity 4.35)
PD231465: MAPT (biochemical pActivity 5.2); TP53 (biochemical pActivity 4.85)
PD232501: MAPT (biochemical pActivity 5.2); TP53 (biochemical pActivity 4.85); TGR (biochemical pActivity 5.3)
PD230056: MAPT (biochemical pActivity 5.2); TP53 (biochemical pActivity 6.02); LMNA (biochemical pActivity 5.65)
PD061680: MAPT (biochemical pActivity 5.22)
PD040806: MAPT (biochemical pActivity 5.25)
PD225597: MAPT (biochemical pActivity 5.25)
PD227827: MAPT (biochemical pActivity 5.25)
PD229234: MAPT (biochemical pActivity 5.25)
PD227743: MAPT (biochemical pActivity 5.25); FTL (biochemical pActivity 5.25)
PD231214: MAPT (biochemical pActivity 5.25); FTL (biochemical pActivity 6.0)
